Organism: Homo sapiens
Source: Alliance of Genome Resources disease annotations
Evidence codes: IAGP association of genotype and phenotype

Associated genes (1):
- SEL1L (SEL1L adaptor subunit of SYVN1 ubiquitin ligase): implicated, IAGP

Disease: neurodevelopmental disorder with hypotonia, poor growth, dysmorphic facies, and agammaglobulinemia
A syndrome characterized by early infantile onset of hypotonia, feeding difficulties, poor overall growth, dysmorphic facies, profound developmental delay, and recurrent upper and lower respiratory infections associated with agammaglobulinemia that has material basis in homozygous mutation in the SEL1L gene on chromosome 14q31.
Identifier: DOID:0070812
Synonyms: NEDHGFA
Parent terms: is a autosomal recessive disease; is a agammaglobulinemia; is a Facies; is a Neurodevelopmental Disorders; is a Muscle Hypotonia
